Organism: Homo sapiens
Source: Human Phenotype Ontology gene annotations

Genes with this phenotype in their diseases (9):
- EGR2 (early growth response 2): Charcot-Marie-Tooth disease type 3 (OMIM:145900)
- GDAP1 (ganglioside induced differentiation associated protein 1): Charcot-Marie-Tooth disease, axonal, with vocal cord paresis, autosomal recessive (OMIM:607706, 3/9); Charcot-Marie-Tooth disease type 4A (OMIM:214400); Charcot-Marie-Tooth disease recessive intermediate A (OMIM:608340)
- HSPB1 (heat shock protein family B (small) member 1): Charcot-Marie-Tooth disease axonal type 2F (OMIM:606595)
- MPV17 (mitochondrial inner membrane protein MPV17): Charcot-Marie-Tooth disease, axonal, type 2EE (OMIM:618400)
- MPZ (myelin protein zero): Charcot-Marie-Tooth disease type 1B (OMIM:118200); Charcot-Marie-Tooth disease type 3 (OMIM:145900)
- NEFL (neurofilament light chain): Charcot-Marie-Tooth disease type 2E (OMIM:607684)
- PMP22 (peripheral myelin protein 22): Charcot-Marie-Tooth disease type 1A (OMIM:118220); Charcot-Marie-Tooth disease type 3 (OMIM:145900)
- PRX (periaxin): Charcot-Marie-Tooth disease type 3 (OMIM:145900)
- SBF2 (SET binding factor 2): Charcot-Marie-Tooth disease type 4B2 (OMIM:604563)

Phenotype: Ulnar claw
An abnormal hand position characterized by hyperextension of the fourth and fifth fingers at the metacarpophalangeal joints and flexion of the interphalangeal joints of the same fingers such that they are curled towards the palm.
Identifier: HP:0001178
Parent terms: is a Abnormal hand morphology
